Organism: Rattus norvegicus
Source: miEAA, GO Annotations indirect mature

microRNAs (2):
- rno-miR-132-3p
- rno-miR-139-5p

microRNA set: dopamine metabolic process (GO:0042417)
